Lymphatic Malformation 14
Homo sapiens, Rat Genome Database disease ontology annotations

An autosomal dominant disorder characterized by primary lymphedema. Caused by heterozygous mutation in the ERG gene on chromosome 21q22.

Identifier: DOID:9005590
Synonyms: LMPHM14
Parent terms: is a hereditary lymphedema
Evidence codes: IAGP association of genotype and phenotype

Genes annotated directly (1):
- ERG (ETS transcription factor ERG): IAGP from ClinVar; IAGP from OMIM
